# keratosis palmoplantaris striata 1

Organism: Homo sapiens
Source: Rat Genome Database disease ontology annotations
Evidence codes: EXP inferred from experiment; IAGP association of genotype and phenotype

A keratosis palmoplantaris striata that is characterized by hyperkeratotic lesions that are restricted to the pressure regions extending longitudinally in the length of each finger to the palm and that has material basis in heterozygous mutation in the DSG1 gene on chromosome 18q12.

Genes annotated directly (1):
- DSG1 (desmoglein 1): EXP from CTD; IAGP from ClinVar; IAGP from OMIM; 5 more

Identifier: DOID:0081108
Synonyms: keratoderma, palmoplantar striate form 1; Keratoderma, Palmoplantar, Striate Form I; Keratosis Palmoplantaris Striata I; KPPS1; PALMOPLANTAR KERATODERMA I, STRIATE, FOCAL, OR DIFFUSE; PPKS1
Parent terms: is a autosomal dominant disease; is a keratosis palmoplantaris striata
